Organism: Homo sapiens
Source: Probes & Drugs

Targets (101):
- PKMYT1 (protein kinase, membrane associated tyrosine/threonine 1): biochemical pActivity 6.86
- FYN (FYN proto-oncogene, Src family tyrosine kinase): biochemical pActivity 6.43
- STAT3 (signal transducer and activator of transcription 3): inhibitor
- CNR2 (cannabinoid receptor 2): biochemical pActivity 4.37
- POLB (DNA polymerase beta): biochemical pActivity 6.35
- RAD52 (RAD52 DNA repair protein): biochemical pActivity 5.8
- HSD11B1 (hydroxysteroid 11-beta dehydrogenase 1): biochemical pActivity 4.24
- EP300 (EP300 lysine acetyltransferase): inhibitor; biochemical pActivity 4.52
- MEX-5: biochemical pActivity 6.14
- FABZ: biochemical pActivity 6.96
- MAPT (microtubule associated protein tau): biochemical pActivity 4.88
- PF3D7_0922900: biochemical pActivity 6.5
- RPSA (ribosomal protein SA): cellular pActivity 7.4
- CDK5R1 (cyclin dependent kinase 5 regulatory subunit 1): cellular pActivity 6.37
- FABI: biochemical pActivity 6.73
- MCL1 (MCL1 apoptosis regulator, BCL2 family member): biochemical pActivity 6.04
- DNMT1 (DNA methyltransferase 1): inhibitor; cellular pActivity 6.3
- PIK3CA (phosphatidylinositol-4,5-bisphosphate 3-kinase catalytic subunit alpha): biochemical pActivity 6.42
- STAT1 (signal transducer and activator of transcription 1): biochemical pActivity 6.16
- BACE1 (beta-secretase 1): biochemical pActivity 5.8
- ADAMTS4 (ADAM metallopeptidase with thrombospondin type 1 motif 4): biochemical pActivity 7.0
- CLK4 (CDC like kinase 4): cellular pActivity 6.43
- ELANE (elastase, neutrophil expressed): inhibitor; biochemical pActivity 4.89
- MEN1 (menin 1): biochemical pActivity 4.75
- TDP1 (tyrosyl-DNA phosphodiesterase 1): biochemical pActivity 6.5
- TERT (telomerase reverse transcriptase): biochemical pActivity 6.0; cellular pActivity 5.97
- SSSIM: biochemical pActivity 7.55
- BAD (BCL2 associated agonist of cell death): biochemical pActivity 6.31
- DYRK2 (dual specificity tyrosine phosphorylation regulated kinase 2): cellular pActivity 5.7
- EED (embryonic ectoderm development): biochemical pActivity 4.82
- BID (BH3 interacting domain death agonist): biochemical pActivity 6.44
- PKM (pyruvate kinase M1/2): biochemical pActivity 5.4
- MAPK14 (mitogen-activated protein kinase 14): biochemical pActivity 5.66
- MMP14 (matrix metallopeptidase 14): inhibitor; biochemical pActivity 5.17
- KAT2B (lysine acetyltransferase 2B): inhibitor; biochemical pActivity 4.22
- SLCO2B1 (solute carrier organic anion transporter family member 2B1): cellular pActivity 4.1
- DPP4 (dipeptidyl peptidase 4): biochemical pActivity 4.99
- DYRK1B (dual specificity tyrosine phosphorylation regulated kinase 1B): cellular pActivity 6.15
- GROL: biochemical pActivity 6.34
- TST (thiosulfate sulfurtransferase): biochemical pActivity 5.14
- ATP2A1 (ATPase sarcoplasmic/endoplasmic reticulum Ca2+ transporting 1): biochemical pActivity 4.92
- SNCA (synuclein alpha): biochemical pActivity 5.59
- CLK2 (CDC like kinase 2): cellular pActivity 5.88
- KRAS (KRas proto-oncogene, GTPase): cellular pActivity 4.06
- FBXO3 (F-box protein 3): biochemical pActivity 4.85
- KMT2A (lysine methyltransferase 2A): biochemical pActivity 4.75
- TGM2 (transglutaminase 2): inhibitor
- PGAM1 (phosphoglycerate mutase 1): biochemical pActivity 6.31; cellular pActivity 6.31
- LEF: biochemical pActivity 7.01
- MMP2 (matrix metallopeptidase 2): inhibitor; biochemical pActivity 5.02
- APP (amyloid beta precursor protein): biochemical pActivity 5.91
- DYRK3 (dual specificity tyrosine phosphorylation regulated kinase 3): cellular pActivity 5.79
- CREBBP (CREB binding lysine acetyltransferase): biochemical pActivity 4.3
- ERVW-4 (endogenous retrovirus group W member 4): biochemical pActivity 6.14
- MTOR (mechanistic target of rapamycin kinase): biochemical pActivity 6.5
- MET (MET proto-oncogene, receptor tyrosine kinase): biochemical pActivity 5.24
- BCL2L10 (BCL2 like 10): biochemical pActivity 6.44
- CLK1 (CDC like kinase 1): cellular pActivity 7.14
- RECQL (RecQ like helicase): biochemical pActivity 5.5
- DYRK4 (dual specificity tyrosine phosphorylation regulated kinase 4): cellular pActivity 5.28
- GSK3B (glycogen synthase kinase 3 beta): cellular pActivity 5.2
- TTR (transthyretin): biochemical pActivity 6.4
- TGR: biochemical pActivity 4.95
- MAPKAPK5 (MAPK activated protein kinase 5): biochemical pActivity 6.0
- HSPD1 (heat shock protein family D (Hsp60) member 1): biochemical pActivity 5.64
- POS-1: biochemical pActivity 5.23
- BCL2 (BCL2 apoptosis regulator): biochemical pActivity 6.35
- FASN (fatty acid synthase): inhibitor; biochemical pActivity 4.28
- PSMB5 (proteasome 20S subunit beta 5): biochemical pActivity 7.07; cellular pActivity 5.38
- BCL2L2 (BCL2 like 2): biochemical pActivity 5.63
- HSPE1 (heat shock protein family E (Hsp10) member 1): biochemical pActivity 5.64
- ZWF1: biochemical pActivity 6.6
- PDLIM7 (PDZ and LIM domain 7): biochemical pActivity 6.44
- MMP7 (matrix metallopeptidase 7): biochemical pActivity 4.67
- CSNK1E (casein kinase 1 epsilon): cellular pActivity 6.44
- GAG-POL: inhibitor
- CNR1 (cannabinoid receptor 1): biochemical pActivity 4.47; cellular pActivity 4.47
- PGD (phosphogluconate dehydrogenase): biochemical pActivity 6.14
- ADAMTS5 (ADAM metallopeptidase with thrombospondin type 1 motif 5): biochemical pActivity 7.0
- TAS2R5 (taste 2 receptor member 5): agonist; biochemical pActivity 4.91
- CLK3 (CDC like kinase 3): cellular pActivity 5.59
- DYRK1A (dual specificity tyrosine phosphorylation regulated kinase 1A): inhibitor; biochemical pActivity 6.48; cellular pActivity 6.31
- REP: biochemical pActivity 6.14
- SQLE (squalene epoxidase): inhibitor; biochemical pActivity 6.16
- NADK (NAD kinase): biochemical pActivity 6.02; cellular pActivity 5.62
- BLOC1S6 (biogenesis of lysosomal organelles complex 1 subunit 6): biochemical pActivity 5.21
- GAA (alpha glucosidase): biochemical pActivity 5.4
- BCL2A1 (BCL2 related protein A1): biochemical pActivity 5.75
- ABCB1 (ATP binding cassette subfamily B member 1): cellular pActivity 6.91
- PIN1 (peptidylprolyl cis/trans isomerase, NIMA-interacting 1): biochemical pActivity 4.7
- BCL2L1 (BCL2 like 1): biochemical pActivity 6.23
- PTGES (prostaglandin E synthase): biochemical pActivity 5.75
- KDM4E (lysine demethylase 4E): biochemical pActivity 5.05
- MMP1 (matrix metallopeptidase 1): biochemical pActivity 5.1
- FFP: biochemical pActivity 4.95
- FOLA: biochemical pActivity 4.96
- KAT5 (lysine acetyltransferase 5): biochemical pActivity 4.16
- GROS: biochemical pActivity 6.34
- CDK5 (cyclin dependent kinase 5): cellular pActivity 6.37
- HSD17B8 (hydroxysteroid 17-beta dehydrogenase 8): biochemical pActivity 6.52
- HSD11B2 (hydroxysteroid 11-beta dehydrogenase 2): biochemical pActivity 4.68

Compound: Epigallocatechin gallate
